Organism: Homo sapiens
Source: Gene Ontology annotations
Aspect: molecular function
Evidence codes: IBA biological aspect of ancestor; IDA direct assay; IEA electronic annotation; IMP mutant phenotype; ISS sequence or structural similarity; NAS non-traceable author statement; TAS traceable author statement

Genes annotated directly (7):
- GRIN1: contributes to, IDA (part of monoatomic cation transmembrane transport; has output calcium(2+)) PMID:24272827; IDA PMID:7679115; IDA PMID:7685113; IDA (part of monoatomic cation transmembrane transport; has input sodium(1+); has output sodium(1+)) PMID:9489750; 1 more | enables, TAS PMID:17526495; IDA (part of monoatomic cation transmembrane transport) PMID:24272827; IDA PMID:26875626; IDA PMID:26919761; 13 more
- GRIN2A: enables, TAS PMID:17526495; IDA PMID:20890276; IDA PMID:23933819; IDA PMID:23933820; 15 more
- GRIN2B: contributes to, IDA (part of monoatomic cation transmembrane transport; has output calcium(2+)) PMID:24272827 | enables, TAS (occurs in brain; happens during embryo stage; occurs in embryo; occurs in insect adult brain; part of multicellular organism development) PMID:17526495; IDA PMID:24272827; IDA PMID:26919761; IDA (has input sodium(1+); has output sodium(1+)) PMID:38538865; 4 more
- GRIN2C: contributes to, IDA (part of monoatomic cation transmembrane transport; has input sodium(1+); has output sodium(1+)) PMID:9489750 | enables, TAS PMID:17526495; IDA (has input calcium(2+); has output calcium(2+)) PMID:26875626; IDA PMID:26919761; TAS PMID:9798920; 2 more
- GRIN2D: enables, TAS PMID:17526495; IDA (part of monoatomic cation transmembrane transport) PMID:26875626; IDA PMID:26919761; IDA (part of monoatomic cation transmembrane transport) PMID:9489750; 3 more
- GRIN3A: contributes to, ISS; IEA | enables, IDA PMID:17502428; IEA
- GRIN3B: contributes to, IBA

Complexes and other annotated entities (4):
- NMDA receptor complex, GluN1-GluN2A-GluN2B: enables, ISS
- NMDA receptor complex, GluN1-GluN2B: enables, IDA PMID:34321660
- NMDA receptor complex, GluN1-GluN2C: enables, IDA PMID:36309015
- NMDA receptor complex, GluN1-GluN2D: enables, NAS PMID:36959261

GO term: NMDA glutamate receptor activity
A cation channel that opens in response to binding by extracellular glutmate, but only if glycine or D-serine is also bound and the membrane is depolarized. Voltage gating is indirect, due to ejection of bound magnesium from the pore at permissive voltages.
Identifier: GO:0004972
Synonyms: N-methyl-D-aspartate selective glutamate receptor activity; NMDA receptor
Parent terms: is a glutamate-gated receptor activity; is a voltage-gated monoatomic ion channel activity
